Gene set: Inflammatory Dermatosis
Species: Homo sapiens
Database: Harmonizome dataset DisGeNET Gene-Disease Associations
Link: https://www.disgenet.org/browser/0/1/0/C3875321
Set type: disease
Association: gene-disease associations curated from genetic association studies
Measurement: genetic association by data aggregation from genome-wide association and other genetic association studies

Genes (369):
MAP3K11, CXCL10, ICAM1, PTPN22, STIM2, RNF31, CD44, RIPK1, CCR2, ITGAX, CSF3, LAT, RTRAF, SOD3, STAT5A, CD27, TRPV1, GH1, STAT1, FFAR2, DEFB1, JAK2, CLEC4C, ITGAE, SMAD7,
EGFR, PTGS2, TIMP2, CD1A, CCL20, GRAP2, DLX3, SDF4, NLRP3, GCH1, STAT3, CYP2D6, TP53, TSLP, CTNND1, IL17C, IL22, IL18, IL32, ERVW-1, JUND, PLAT, FDFT1, S1PR1, ALOX5,
TYR, COX8A, IL7R, RIGI, SLC6A4, CETN1, WNK1, POLDIP2, COX5A, HSPA1B, ALB, PCLAF, IL37, CASP1, ADAM17, LEP, DEFB4B, PREP, GRB2, STK10, TFAP2A, IFNB1, SDC1, IL21R, IL27,
SLC52A1, IL36R, FLT4, MT-CO2, CD200, CCL22, ACKR2, CAMP, OSM, THBD, PSTPIP1, MRC1, POSTN, LDLR, IRAK1, IFNA13, AIMP2, HTR2A, FOS, IL24, MBL2, VSTM1, MYDGF, SOCS3, CXCL1,
PLA2G1B, CX3CL1, RABGEF1, IL13, PLG, GDF11, NLRP1, TLR7, VDR, CD109, IL1A, IFNA1, IL25, NR3C1, IL17A, STAT5B, REN, S100A7A, NPTN, AHSA1, EIF2B5, AP1S3, SYT1, VAMP3, IL38,
PPARD, FAT1, ALOX15, CXCL9, GLUL, TNFAIP3, TNFSF15, TTC7A, DECR1, TRAF5, ADIPOQ, TGM3, MMP9, CHRM3, PECAM1, IKBKG, TSPO, AKR1C3, KRT20, EREG, IFNG, IL1B, IL17F, XBP1, GALR2,
CCL2, PPARG, IL4, VTN, NR0B2, CCN1, IL17D, PIK3CG, VEGFC, SCART1, TGFB1, GZMB, UBASH3B, CXCR3, ANXA6, IL33, ITGB2, TMEM79, CAT, S100A14, IL1RN, SHARPIN, ETS1, CHI3L1, CXCL17,
ADA, STIM1, IL21, PTGDS, GRN, C5AR2, CXCR2, GABPA, BIRC2, TLR4, COL17A1, RNF19A, IL9, FGF7, TNFSF14, TNFRSF4, LST1, PLAAT4, IL22RA2, TEK, SPP2, ADAMDEC1, IL15RA, PIK3CB, ARSH,
POMC, NFE2L2, HSPA1A, AHR, CCL27, CCL11, KLK8, PTPN6, ELOVL6, FGFR1, OPN5, TNFSF12-TNFSF13, BIRC3, LAMA3, IL15, CD207, DST, DEFB4A, ISG20, PIK3CA, CD160, APRT, GORASP1, IL10, SYK,
CD300LF, PIK3CD, ITGAM, MME, BCL11B, FLT3, ACHE, CX3CR1, IRF2, MYD88, IL23A, IL5, JUNB, KLK6, TRAF3IP2, REG3A, VAC14, IL36RN, EGF, TNFSF12, MMP2, FGFR3, KLK5, TSC22D3, MTOR,
IL2RA, MAVS, THBS1, STAT4, EDN1, CD74, TNFRSF12A, IFIH1, IL23R, NR3C2, CCR3, CASP14, ACADVL, IL1R1, TRIM21, VCAM1, ROBO3, NOTCH1, S100A7, DUOX2, CD19, MIF, NR1I2, CXCL11, TBPL1,
CSF2, CPOX, JUN, CCR10, PAEP, HDAC3, SOD2, CD1B, SLC7A5, IL17RA, MAPK1, MAPK14, S100A8, CCL17, LTB4R, FLNA, HPGDS, IL19, PIEZO2, LGALS3, CD274, ARG1, MAPK3, CCL3, TNFRSF1A,
FOXP3, IL26, IL17RD, TRPA1, FN1, CRLF2, MS4A1, LPIN2, LRIG1, KRT10, TRAF2, GPER1, NOS2, MFAP1, CD40LG, F2RL1, CCR6, HCAR2, CRK, CXCL8, HPSE, CFLAR, IL6, CTLA4, PBK,
RAC2, FLG, ZDHHC13, MPO, ANXA1, STAT6, FGFR2, TLR2, IL31, CARD14, EPAS1, TNF, TYK2, PPARA, CTNNB1, FOSB, MPZL3, MBTPS1, ORAI1, IKBKB, TGM2, DUSP1, BSG, APOE, RELA,
TAC1, ESR2, FUT7, IL16, TXN, HMOX1, TLR3, ZC3H12A, S100A9, GATA3, CD40, CCL5, TNFRSF8, CCL26, IL2, IFNAR2, AP2A1, TYRP1, LGALS9
